noradrenergic neuron development
Gallus gallus, Gene Ontology annotations

The process whose specific outcome is the progression of a noradrenergic neuron over time, from initial commitment of the cell to a specific fate, to the fully functional differentiated cell.

Identifier: GO:0003358
Synonyms: norepinephrine secreting neuron development
Parent terms: is a neuron development; part of noradrenergic neuron differentiation
Aspect: biological process
Evidence codes: IEA electronic annotation

Genes annotated directly (3):
- A0A8V0YYW8: involved in, IEA
- ASCL1 (achaete-scute family bHLH transcription factor 1): involved in, IEA
- PHOX2B (paired like homeobox 2b): involved in, IEA
